PMC9929516-can-22-2245 Table S3 suppst3.xlsx-HupT3 sgTFAP4 TPM-Table S3 Expression Of Hallmark IFNγ IFNα Gene Sets In HupT3 Cells Following TFAP4 Knockout And Overexpression TFAP4
Homo sapiens, Enrichr library Rummagene transcription factors

Study: PMC9929516
Set type: gene sets mined from supplementary tables of open-access papers
Resource: https://rummagene.com/

Genes (230):
ADAR, APOL6, ARID5B, ARL4A, AUTS2, B2M, BANK1, BATF2, BPGM, BST2, BTG1, C1R, C1S, CASP1, CASP3, CASP4, CASP5, CASP7, CASP8, CCL2, CCL5, CCL7, CCRL2, CD274, CD38,
CD40, CD47, CD69, CD74, CD86, CDKN1A, CFB, CFH, CIITA, CMKLR1, CMPK2, CMTR1, CNP, CSF1, CSF2RB, CXCL10, CXCL11, CXCL9, DDX60, DHX58, EIF2AK2, EIF4E3, ELF1, EPSTI1, FAS,
FCGR1A, FCGR1BP, FGL2, FPR1, GBP1, GBP2, GBP3, GCH1, GMPR, GPR18, GZMA, HELZ2, HERC6, HIF1A, HLA-DMA, HLA-DQA1, HLA-DQA2, HLA-DRB1, HLA-DRB3, HLA-DRB4, HLA-DRB5, ICAM1, IDO1, IFI27, IFI27L1,
IFI27L2, IFI30, IFI35, IFI44, IFI44L, IFIH1, IFIT1, IFIT1B, IFIT2, IFIT3, IFITM1, IFITM2, IFITM3, IFNAR2, IL10RA, IL15, IL15RA, IL18BP, IL2RB, IL4R, IL6, IL7, IRF1, IRF2, IRF4,
IRF5, IRF7, IRF8, IRF9, ISG15, ISG20, ISOC1, ITGB7, JAK2, KLRC4-KLRK1, KLRK1, LAMP3, LAP3, LATS2, LCP2, LGALS3BP, LPAR6, LY6E, LYSMD2, MARCHF1, MOV10, MT1X, MT2A, MTHFD2, MVB12A,
MVP, MX1, MX2, MYD88, NAMPT, NCOA3, NCOA7, NFKB1, NFKBIA, NLRC5, NMI, NOD1, NUB1, NUP93, OAS1, OAS2, OAS3, OASL, OGFR, P2RY14, PARP12, PARP14, PARP9, PDE4B, PELI1,
PFKP, PIM1, PLA2G4A, PLSCR1, PML, PNP, PNPT1, PROCR, PSMA2, PSMA3, PSMB10, PSMB2, PSMB8, PSMB9, PSME1, PSME2, PTGS2, PTPN1, PTPN2, PTPN6, RAPGEF6, RBCK1, RIGI, RIPK1, RIPK2,
RNF213, RNF31, RSAD2, RTP4, SAMD9L, SAMHD1, SECTM1, SELL, SELP, SERPING1, SLAMF7, SLC25A28, SOCS1, SOCS3, SOD2, SP110, SPPL2A, SRI, SSPN, ST3GAL5, ST8SIA4, STAT1, STAT2, STAT3, STAT4,
TAP1, TAPBP, TDRD7, TENT5A, TMEM140, TNFAIP2, TNFAIP3, TNFAIP6, TNFSF10, TOR1B, TRAFD1, TRIM14, TRIM21, TRIM25, TRIM26, TXNIP, UBA7, UBE2L6, UPP1, USP18, USP41P, VAMP5, VAMP8, VCAM1, WARS1,
XAF1, XCL1, XCL2, ZBP1, ZNFX1
